Organism: Homo sapiens
Source: Harmonizome dataset COMPARTMENTS Text-mining Protein Localization Evidence Scores
Set type: cellular component
Association: protein-cellular component associations from automated text-mining of biomedical literature
Measurement: association by text-mining

Genes (207):
NSF, PRF1, STX4, ERVW-1, STX1A, VAPA, SNAP23, NAPA, PLA2G1B, SYT1, STX3, STXBP1, STX6, YKT6, CD4, VAMP2, VAMP3, STX5, VAMP5, VAMP1, CCR5, CHM, STXBP3, C9, HAS1,
STX2, STX16, GDI2, NRXN1, GNLY, ADSL, ADGRL2, GYPC, RAB3A, ABCB6, PLA2G2A, STX1B, USO1, VTI1B, SYT3, EXOC7, GABARAPL2, NECTIN2, RAB1B, SNAP29, LBP, VAMP8, TRAPPC9, TRAPPC6A, RAB1A,
GOSR1, DXO, GZMB, SEC13, C7, BET1, CDSN, ANTXR2, DNAH3, TNFRSF14, CD46, SEC24B, GOSR2, ST8SIA2, CAMP, TMF1, CPVL, UNC13B, C1orf167, STXBP4, RAB3D, RAB25, STX10, NECTIN1, CPLX1,
MREG, DOC2B, VAMP4, DEFA1B, CTSA, GZMA, DEFA1, ADGRL3, AASS, VCPIP1, ARL8B, STX8, COG6, AFG2A, APLF, USE1, ARHGDIA, HRH1, MMP17, PTPN21, TRAPPC2, ABI1, DNAH8, INS, ST6GAL2,
NLE1, PLLP, KIF1C, PIGY, OTP, VPS53, ANXA2, RAB2A, PLEK, ARSL, SSX2IP, RAB5A, INA, NAPG, VPS52, C2, S100A10, LATS1, VPS8, CD7, BDH2, FURIN, EEA1, EPHA5, LTF,
EFNB2, ITGAM, ARSD, BPI, CAVIN2, FASLG, STX11, PLA2G10, SNX4, MBOAT2, VPS45, SNX6, IL2, GDI1, CD55, STAM2, CLCN6, PITPNA, DENND2B, VPS54, RAP2B, SAR1A, ARF3, MMP16, SH3GL1,
LTA4H, NKX6-2, CD59, ANP32A, STX18, STX17, CYB5A, CYP4V2, SERPINH1, SLC7A5, KIF5B, CHRNA4, SCFD1, ARL3, CDC42, AGPAT2, RAB11A, LGALS7, ZNF79, SCTR, F10, TMPO, SYN1, BCHE, HRC,
ITGA2B, GLIS2, SHB, DEFB4A, CD22, ATP5F1E, ANTXR1, GH2, SLC16A2, TDG, CA4, POU2F3, TXN, CFI, IGHV3-30, CD81, NPHS1, ANPEP, ITGAL, ST6GAL1, CFB, RBMS1, IFT122, FHL2, HCN2,
RRAS, STING1, ARSB, ST14, PTAFR, F2, SIL1

Set: other organism membrane
A membrane of a secondary organism with which the first organism is interacting. (Gene Ontology, GO_0044279)
